# MHC class I receptor activity (GO:0032393)

Organism: Homo sapiens
Source: miEAA, GO Annotations indirect mature

microRNAs (22):
hsa-miR-1252-3p, hsa-miR-126-5p, hsa-miR-143-3p, hsa-miR-190a-3p, hsa-miR-329-3p, hsa-miR-335-3p, hsa-miR-335-5p, hsa-miR-362-3p, hsa-miR-3662, hsa-miR-375-3p, hsa-miR-377-3p, hsa-miR-3941, hsa-miR-4708-5p, hsa-miR-4770, hsa-miR-4775, hsa-miR-4789-3p, hsa-miR-4789-5p, hsa-miR-4795-3p, hsa-miR-5011-5p, hsa-miR-603, hsa-miR-6088, hsa-miR-8485
